age related macular degeneration 7
Drosophila melanogaster, Alliance of Genome Resources disease annotations

An age related macular degeneration conferred by variation in the HTRA1 gene on chromosome 10q26.

Identifier: DOID:0110019
Synonyms: ARMD7
Parent terms: is a age related macular degeneration
Evidence codes: IEA electronic annotation

Associated genes (1):
- HtrA2 (HTRA2-related serine protease): implicated via orthology, IEA based on HTRA1 (Hsa)
